microRNA set: RP11-134G8.8
Species: Homo sapiens
Database: miEAA, NPInter mature

microRNAs (1):
- hsa-miR-106a-3p
